Organism: Mus musculus
Source: CellMarker 2.0
Tissue: Bladder
Condition: Transitional cell carcinoma

Marker genes (2):
- beta-catenin: experiment (PMID 31068979)
- E-cadherin: experiment (PMID 31068979)

Cell type: Epithelial cell, Bladder, Transitional cell carcinoma
Cell Ontology: CL:0000066
Papers: Gelsolin-like actin-capping protein has prognostic value and promotes tumorigenesis and epithelial-mesenchymal transition via the Hippo signaling pathway in human bladder cancer. Therapeutic advances in medical oncology 2019 (PMID 31068979)
